Gene set: PMC2790273__F1
Species: Homo sapiens
Database: Harmonizome dataset PFOCR Pathway Figure Associations 2024
Description: Possible cross-talk between Nod2, TCR, Cd28, TLR and TNFR family members in regulating NFKB (Pathway Figure Optical Character Recognition, )
Study: PMC2790273
Link: https://pfocr.wikipathways.org/figures/PMC2790273__F1.html
Set type: pathway
Association: protein-pathway associations extracted from figures in published literature
Measurement: association by literature curation

Genes (12):
MALT1, CD28, RELB, TRAF6, NOD2, TRAF3, TRAF2, TAB1, TAB3, RELA, MYD88, TAB2
